Organism: Mus musculus
Source: CellMarker 2.0
Tissue: Spinal cord
Condition: normal

Marker genes (1):
- Syn1 (synapsin I): experiment (PMID 31501413)

Cell type: Pesynaptic neuron, Spinal cord
Cell Ontology: CL:0000540
Papers: Direct neuronal reprogramming of olfactory ensheathing cells for CNS repair. Cell death & disease 2019 (PMID 31501413)
